P-CHLOROBENZENESULFONAMIDE
Homo sapiens, Probes & Drugs

Targets (12):
- CA9 (carbonic anhydrase 9): biochemical pActivity 9.52
- CA3 (carbonic anhydrase 3): biochemical pActivity 9.52
- CA2 (carbonic anhydrase 2): biochemical pActivity 7.76
- CA5B (carbonic anhydrase 5B): biochemical pActivity 9.52
- CA4 (carbonic anhydrase 4): biochemical pActivity 9.52
- CA6 (carbonic anhydrase 6): biochemical pActivity 9.52
- CA14 (carbonic anhydrase 14): biochemical pActivity 9.52
- CA1 (carbonic anhydrase 1): biochemical pActivity 9.52
- CA13 (carbonic anhydrase 13): biochemical pActivity 9.52
- CA7 (carbonic anhydrase 7): biochemical pActivity 7.28
- CA5A (carbonic anhydrase 5A): biochemical pActivity 9.52
- CA12 (carbonic anhydrase 12): biochemical pActivity 9.52
